# protein localization to cell junction

Organism: Gallus gallus
Source: Gene Ontology annotations
Aspect: biological process
Evidence codes: IBA biological aspect of ancestor; IEA electronic annotation

A process in which a protein is transported to, or maintained in, a location within a cell junction.

Genes annotated directly (2):
- JAM3 (junctional adhesion molecule 3): involved in, IEA
- NECTIN1 (nectin cell adhesion molecule 1): involved in, IBA

Further genes annotated to more specific terms (51):
- A0A8V1ABB1
- ARHGEF18 (Rho guanine nucleotide exchange factor 18)
- BSN (bassoon presynaptic cytomatrix protein)
- C1QL2 (complement component 1, q subcomponent-like 2)
- C1QL3 (complement C1q like 3)
- CACNG2 (calcium voltage-gated channel auxiliary subunit gamma 2)
- CACNG3 (calcium voltage-gated channel auxiliary subunit gamma 3)
- CDH5 (cadherin 5)
- CGNL1 (cingulin like 1)
- COLQ (collagen like tail subunit of asymmetric acetylcholinesterase)
- DLG1 (discs large MAGUK scaffold protein 1)
- DLG2 (discs large MAGUK scaffold protein 2)
- DLG3 (discs large MAGUK scaffold protein 3)
- DSP (desmoplakin)
- ERBB2 (erb-b2 receptor tyrosine kinase 2)
- ERBB4 (erb-b2 receptor tyrosine kinase 4)
- EXOC4 (exocyst complex component 4)
- GRIP1 (glutamate receptor interacting protein 1)
- GRIP2 (glutamate receptor interacting protein 2)
- HEPACAM (hepatic and glial cell adhesion molecule)
- HSPB1 (heat shock protein family B (small) member 1)
- JAK1 (Janus kinase 1)
- LGI1 (leucine rich glioma inactivated 1)
- LHFPL4 (LHFPL tetraspan subfamily member 4)
- LOC422295 (uncharacterized LOC422295)
- LRRC7 (leucine rich repeat containing 7)
- MAP1A (microtubule associated protein 1A)
- MPP7 (membrane palmitoylated protein 7)
- NETO1 (neuropilin and tolloid like 1)
- NETO2 (neuropilin and tolloid like 2)
- NRXN1 (neurexin 1)
- NRXN3 (neurexin 3)
- NSG1 (neuronal vesicle trafficking associated 1)
- PAK2 (p21 (RAC1) activated kinase 2)
- PCLO (piccolo presynaptic cytomatrix protein)
- RAB11A (RAB11A, member RAS oncogene family)
- RAB8A (RAB8A, member RAS oncogene family)
- RAPSN (receptor associated protein of the synapse)
- RELN (reelin)
- RIC1 (RIC1 homolog, RAB6A GEF complex partner 1)
- SCRIB (scribble planar cell polarity protein)
- STAU1 (staufen double-stranded RNA binding protein 1)
- STAU2 (staufen double-stranded RNA binding protein 2)
- STX3 (syntaxin 3)
- TJP1 (tight junction protein 1)
- TJP2 (tight junction protein 2)
- TJP3 (tight junction protein 3)
- VPS35 (VPS35 retromer complex component)
- VSIG10L (V-set and immunoglobulin domain containing 10 like)
- VWC2 (von Willebrand factor C domain containing 2)
- ZDHHC12 (zinc finger DHHC-type containing 12)

Identifier: GO:1902414
Synonyms: protein localisation in cell junction; protein localisation to cell junction; protein localization in cell junction
Parent terms: is a intracellular protein localization
Child terms with annotated genes: protein localization to synapse (38); protein localization to cell-cell junction (14)
